Organism: Sus scrofa
Source: Gene Ontology annotations
Aspect: biological process
Evidence codes: IBA biological aspect of ancestor; IEA electronic annotation; ISS sequence or structural similarity

Genes annotated directly (4):
- SLITRK2 (SLIT and NTRK like family member 2): involved in, IBA; IEA
- APP (amyloid beta precursor protein): involved in, IBA; ISS
- RAB3A (RAB3A, member RAS oncogene family): involved in, IBA; ISS
- CCK (cholecystokinin): involved in, ISS PMID:15152034

Genes annotated directly: involved in, IEA (15):
- NPR2 (natriuretic peptide receptor 2)
- NEFH (neurofilament heavy chain)
- ULK1 (unc-51 like autophagy activating kinase 1)
- SCN11A (sodium voltage-gated channel alpha subunit 11)
- STK11 (serine/threonine kinase 11)
- SEMA4A (semaphorin 4A)
- AFG3L2 (AFG3 like matrix AAA peptidase subunit 2)
- NTN3 (netrin 3)
- TAOK2 (TAO kinase 2)
- SPAST (spastin)
- CNTNAP1 (contactin associated protein 1)
- PRICKLE1 (prickle planar cell polarity protein 1)
- SSNA1 (SS nuclear autoantigen 1)
- WNT5A (Wnt family member 5A)
- BRSK1 (BR serine/threonine kinase 1)

Genes annotated directly: involved in, IBA (26):
NTNG2, SLITRK6, ACTL8, MAP1B, BRSK2, MAP1S, ISL2, RYK, CELSR3, TRIM46, APLP1, SPG11, SLITRK5, APLP2, SLITRK4, ACTBL2, MAP1A, DOCK7, ACTB, ACTE1, NTNG1, ISL1, SLITRK1, SLITRK3, ZDHHC17,
PLPPR4

Further genes annotated to more specific terms (140):
LGI1 PTK7 NRP1 EFNA2 VEGFA LAMA2 TENM2 SMO CNTN6 CYFIP1 UNC5C CXCL12 SEMA3B PLXNA3 DSCAM NELL2 EPHB2 UNC5B DAG1 SEMA4D EPHA10 OTX2 MEGF9 FZD3 SEMA3F
LAMB1 EDN1 SEMA3C CNTN1 LHX1 EPHB3 CHN1 LAMB4 EPHB1 SEMA3E HMCN2 EVL SEMA3D MYOT TUBB3 ARHGEF25 ADAM17 ECE1 SEMA3G ROBO1 ARHGAP35 KIFBP SEMA5A PTPRO PPP1R8
SZT2 SEMA6A TENM1 CNTN5 NCAM1 LAMC1 LAMA1 GDNF MYCBP2 DCC EDN2 EPHA5 CHL1 ARK2C SLIT2 PAFAH1B1 B4GALT5 C5H12orf57 EPHA7 EPHB6 EFNA1 NRCAM NTN1 NFIB ULK2
SEMA4B NTRK1 PTPRV EFNB2 CSF1R SPTBN4 EPHA8 SLIT1 ROBO2 PLXNA4 SEMA6B VANGL2 NTN4 CNTN4 FOXB1 NRP2 FLRT3 USP33 EPHA4 C9orf72 TENM4 EFNA4 SEMA4C LAMB3 CDK5R1
LAMC3 CYFIP2 TENM3 KIF5C L1CAM DSCAML1 CDC25C DCLK1 EPHA6 NPTX1 B4GALT6 SEMA7A DRAXIN LAMA5 PTPRM A0A286ZKY5 ROBO3 LAMC2 LAMB2 NEO1 NEXN EFNA3 SEMA4G SEMA3A SEMA5B
PAPLN NFASC USP9X EFNB1 RIC1 EFNA5 CDK5R2 NTN5 VASP BOC SLIT3 RAC3 EDNRA UNC5D TRIO

GO term: axonogenesis
De novo generation of a long process of a neuron, including the terminal branched region. Refers to the morphogenesis or creation of shape or form of the developing axon, which carries efferent (outgoing) action potentials from the cell body towards target cells.
Identifier: GO:0007409
Synonyms: axon morphogenesis; neuron long process generation
Parent terms: is a neuron projection morphogenesis; part of cell morphogenesis involved in neuron differentiation; part of axon development
Child terms with annotated genes: axon guidance (127); axon target recognition (1); central nervous system neuron axonogenesis (13); collateral sprouting (3); axon extension (19); peripheral nervous system neuron axonogenesis (1); axonogenesis involved in innervation (7); axon arborization (1)
